nuclear envelope adjacent to nuclear pore complex
Arabidopsis thaliana, Gene Ontology annotations

The region of the nuclear envelope situated in close proximity to a nuclear pore complex.

Identifier: GO:0120321
Synonyms: nuclear envelope adjacent to NPC; nuclear envelope periphery of the nuclear pore complex
Parent terms: is a cellular anatomical structure; part of nuclear envelope
Aspect: cellular component
Evidence codes: IDA direct assay

Genes annotated directly (1):
- AT5G46070 (Guanylate-binding family protein): is active in, IDA PMID:36269771
